peptidyl-serine phosphorylation
Homo sapiens, Harmonizome dataset GO Biological Process Annotations 2023

The phosphorylation of peptidyl-serine to form peptidyl-O-phospho-L-serine. (Gene Ontology, GO_0018105)

Link: http://amigo.geneontology.org/amigo/term/GO_0018105
Set type: biological process
Association: gene-biological process associations from curated gene annotations
Measurement: association by literature curation

Genes (159):
CAMK2D MAP2K2 EIF2AK3 SMG1 GPI PRKDC ERN1 CSNK1D CAMK1 DYRK1A MAPK8 DYRK2 AURKA PRKCQ STK32C AKT2 PRKCH PKD1 SRPK1 NEK7 DMPK SGK2 MAP3K20 CDK5R1 LMTK2
PRKD2 STK4 MKNK1 STK32A PDPK1 ROCK1 CLSPN SGK3 PRKX TGFBR1 TNKS PNCK CHUK VRK1 MAPK1 MAPKAPK3 MYO3A ULK3 PRKACG LATS2 CSNK1G2 SRPK2 CSNK1E TGFBR2 MAST1
MAPKAPK2 DYRK1B MAPKAPK5 IKBKB MYO3B CAMK2A DGKQ PKN1 AKT3 TTBK1 PRKCI RICTOR VRK2 PRKACB LATS1 ROCK2 CAMK1D CSNK2A1 RPS6KB1 MAST4 CAMK1G IKBKE TBK1 STK39 MAPK9
CSNK1G1 MAP3K12 HIPK1 AKT1 MARK1 PRKCE VRK3 RIPK1 MORC3 TTBK2 RPS6KA3 PRKCA PBK DYRK4 TTK CSNK2A2 PIKFYVE MARK2 ATM PAK2 PDK3 PKN3 MAST2 GRK2 STK38L
DYRK3 CSNK1G3 PCK1 MAPK13 NEK6 HIPK2 TLK2 MKNK2 MAP3K10 MAP3K13 CDK5 CDK2 DCLK3 TAF1 TOP1 MAPK14 CDC7 PRKCD SRPK3 UHMK1 SGK1 CSNK1A1 CRIPTO GAS6 GSK3B
MAST3 ULK2 STK38 PRKCG CDK1 MAP4K1 STK32B ULK1 PRKACA PRKD1 MAPK12 PRKCB PDGFB WNK1 PINK1 MARK3 ATR HIPK3 PLK1 PKN2 SBK1 CAMK4 CAMKV MASTL HIPK4
PLK2 PRKCZ CAMK2B CSNK1A1L CAB39 BRSK1 TLK1 MTOR LRRK2
